# Lewy body corona (GO:1990038)

Organism: Homo sapiens
Source: miEAA, GO Annotations indirect mature

microRNAs (3):
- hsa-miR-122-5p
- hsa-miR-127-5p
- hsa-miR-877-5p
